Organism: Homo sapiens
Source: miEAA, miRPathDB Reactome mature

microRNAs (42):
- hsa-miR-505-5p
- hsa-miR-193b-3p
- hsa-miR-100-5p
- hsa-miR-1250-5p
- hsa-miR-4464
- hsa-miR-1256
- hsa-miR-31-5p
- hsa-let-7a-5p
- hsa-miR-222-3p
- hsa-miR-494-5p
- hsa-miR-149-5p
- hsa-miR-16-5p
- hsa-miR-22-3p
- hsa-miR-423-3p
- hsa-miR-888-3p
- hsa-miR-99a-5p
- hsa-miR-18a-3p
- hsa-miR-4433a-5p
- hsa-miR-877-5p
- hsa-miR-4748
- hsa-miR-744-5p
- hsa-miR-92a-3p
- hsa-miR-221-3p
- hsa-miR-410-5p
- hsa-miR-4477a
- hsa-miR-652-3p
- hsa-miR-193a-5p
- hsa-miR-125b-5p
- hsa-miR-17-3p
- hsa-miR-6828-3p
- hsa-miR-6717-5p
- hsa-miR-766-3p
- hsa-miR-4661-3p
- hsa-miR-484
- hsa-miR-1180-3p
- hsa-miR-615-3p
- hsa-miR-1260b
- hsa-miR-324-3p
- hsa-miR-186-5p
- hsa-miR-1296-5p
- hsa-miR-323b-5p
- hsa-miR-331-3p

microRNA set: Nonsense Mediated Decay (NMD) enhanced by the Exon Junction Complex (EJC)
